Organism: Homo sapiens
Source: KEA3, Cheng.PPI library
Content: binding partners compiled by Cheng and colleagues

Interacting proteins (29):
CREB1, BMPR2, IRAG1, PDE5A, PRKCA, ITPR1, PPP1R12A, RGS2, SF1, LASP1, VASP, CRIP2, TRPC3, SPP1, RYR1, GAPDH, FHOD1, GTF2I, GKAP1, PPP1R17, RAF1, NPR1, TNNT1, PLCB3, HDAC1,
VCL, SMAD4, CFTR, GABRR1

Kinase: PRKG1 (protein kinase cGMP-dependent 1)
